microtubule bundle
Bos taurus, Gene Ontology annotations

An arrangement of closely apposed microtubules running parallel to each other.

Identifier: GO:0097427
Synonyms: microtubule fascicle
Parent terms: is a cellular anatomical structure; part of cytoskeleton
Aspect: cellular component
Evidence codes: IBA biological aspect of ancestor; IEA electronic annotation

Genes annotated directly (3):
- TPPP3 (tubulin polymerization promoting protein family member 3): colocalizes with, IEA
- MARK2 (microtubule affinity regulating kinase 2): located in, IEA
- MTCL1 (microtubule crosslinking factor 1): is active in, IBA
